Organism: Caenorhabditis elegans
Source: WormEnrichr library GO Molecular Function AutoRIF Predicted zscore
Set type: genes predicted for the term from their co-expression with genes already linked to it

Genes (200):
abts-3, acy-1, acy-2, aex-3, amt-3, apa-2, arcp-1, B0198.3, bam-2, bug-1, C03H5.6, C29H12.6, cab-1, camt-1, ccb-1, cdh-1, cdka-1, cest-19, cfi-1, cha-1, che-12, che-3, ckr-2, cla-1, clh-2,
clip-1, cls-3, cmk-1, cpna-5, ctbp-1, daf-19, daf-3, daf-5, ddr-2, dep-1, dgk-1, dgk-3, dgk-5, DH11.5, dip-2, dmsr-8, dop-2, dop-5, dyn-1, eat-4, egl-10, egl-19, egl-2, egl-8, exc-7,
F10E7.9, F19C6.3, F25F8.1, F26F12.3, F28C1.3, F28E10.1, F32B5.7, F33G12.6, F54C8.6, F54E4.3, F54G2.1, fmi-1, fmil-1, frm-3, frm-8, gar-2, gbb-1, glb-25, glc-3, gogo-1, gpa-7, gpcp-1, grk-1, grk-2, H10E21.5,
hda-4, hif-1, ida-1, ilcr-1, inx-1, jac-1, jip-1, jnk-1, K05F1.6, K09F5.6, klc-2, kvs-3, lad-2, ldb-1, lev-10, lgc-39, lgc-56, lin-14, lin-59, M02E1.1, M03C11.1, madd-2, madd-4, magi-1, mapk-15,
marc-5, max-1, mfsd-6, mgl-3, mig-38, mig-39, miz-1, mpz-1, nca-2, ncx-4, nep-11, nep-21, nhl-3, nlr-1, nrsn-1, nrx-1, olrn-1, pde-1, pde-3, pitp-1, pkc-1, plc-1, pll-1, plx-2, prhg-1,
ptl-1, ptp-1, ptp-3, qui-1, R04E5.8, rbc-1, rbf-1, rgs-6, rhgf-1, rig-1, rimb-1, rpi-2, rpm-1, rpy-1, sad-1, seb-3, sipa-1, slo-1, sma-9, spc-1, sul-2, syd-1, syg-1, T04C9.1, T28D6.4,
T28D6.5, tag-180, tba-5, tbc-8, tol-1, tom-1, tpa-1, trk-1, trp-2, twk-2, twk-39, tyra-3, ubc-17, unc-1, unc-10, unc-103, unc-104, unc-13, unc-14, unc-16, unc-18, unc-2, unc-26, unc-31, unc-33,
unc-36, unc-41, unc-44, unc-53, unc-7, unc-70, unc-73, unc-77, unc-79, unc-80, unc-9, W03G11.4, W05H12.1, wdfy-3, Y39G10AR.11, Y43F8C.3, Y54G2A.26, Y64G10A.7, Y73F8A.5, zag-1, zfh-2, zfp-1, ZK265.7, ZK287.1, zoo-1

Gene set: Rab GTPase binding (GO:0017137)
